Organism: Caenorhabditis elegans
Source: WormEnrichr library PPI Hubs BioGRID 2018
Set type: interaction partners of the named gene

Genes (19):
Y106G6H.14, col-120, lmd-3, F52C6.2, Y105E8A.1, unc-16, tra-4, gmps-1, bath-41, gdi-1, Y43C5B.2, pes-1, lsm-3, dut-1, B0391.10, T23F11.2, unc-96, C31H5.4, wts-1

Gene set: C47D12.2
